ClinVar Gene-Phenotype Associations
Organism: Homo sapiens
Source: Harmonizome
SNP-phenotype associations curated by ClinVar users from various sources

LHB (Male hypogonadism; Decreased functionality of the male gonad, i.e., of the testis. (Human Phenotype Ontology, HP_0000026))
FGFR1 (Osteoglophonic dysplasia)
NPHP1 (Nephronophthisis 1)
PRRT2 (Dystonia 10)
TMEM98 (Nanophthalmos 4)
TMEM67 (Nephronophthisis 11)
INVS (Infantile nephronophthisis)
IDUA (Mucopolysaccharidosis, MPS-I-S)
TOR1A (Dystonia 1)
TWIST1 (Craniosynostosis 1)
FUT1 (Para-bombay phenotype)
PTCH1 (Holoprosencephaly 7)
GLI2 (Holoprosencephaly 9)
GNAL (Dystonia 25)
GLB1 (Mucopolysaccharidosis, MPS-IV-B)
GJB3, GJB4 (Erythrokeratodermia variabilis; OMIM mapping confirmed by DO. [SN]. (Human Disease Ontology, DOID_0050467))
PLCD1 (Leukonychia totalis)
SLC6A3 (Infantile Parkinsonism-dystonia)
NEK8 (Nephronophthisis 9)
MSX2 (Craniosynostosis 2)
SPTB (Elliptocytosis 3)
GNRHR (Hypogonadotropic hypogonadism; No OMIM mapping, confirmed by DO. [LS]. (Human Disease Ontology, DOID_1921))
CCDC88C (Hydrocephalus; A cerebral degeneration characterized by an abnormal accumulation of cerebrospinal fluid in the ventricles of the brain, leading to progressive enlargement of the head. (Human Disease Ontology, DOID_10908))
ANKH (Chondrocalcinosis 2)
SDHB, TMEM127, VHL (Pheochromocytoma; Pheochromocytomas (also known as chromaffin tumors) produce, store, and secrete catecholamines. Pheochromocytomas usually originate from the adrenal medulla but may also develop from chromaffin cells in or about sympathetic ganglia. A common symptom of pheochromocytoma is hypertension owing to release of catecholamines. (Human Phenotype Ontology, HP_0002666))
CORIN (Preeclampsia/eclampsia 5)
TBC1D7 (Macrocephaly; Occipitofrontal (head) circumference greater than 97th centile compared to appropriate, age matched, sex-matched normal standards. Alternatively, a apparently increased size of the cranium. (Human Phenotype Ontology, HP_0000256))
SPATA16 (Globozoospermia; Any structural anomaly of the acrosome resulting in a round sperm head. (Human Phenotype Ontology, HP_0012205))
CFTR (Cystic fibrosis; An autosomal recessive disease that is characterized by the buildup of thick, sticky mucus that can damage many organs. (Human Disease Ontology, DOID_1485))
ZIC2 (Holoprosencephaly 5)
